Transcription factor: ZNF891 (zinc finger protein 891)
Species: Homo sapiens
Database: ChEA3, ARCHS4 co-expression library
Content: the 300 genes whose expression follows the factor's most closely across public RNA-seq samples

Co-expressed genes (300):
CA5A, SLC35E3, ZBTB8B, ZNF793, FAM221A, CCDC122, ZNF506, MPV17L, ZBTB8A, RPS6KA5, ZNF556, TSLIG3C, MCF2L2, TRIM72, WTIP, HNRNPA1P54, ORC4, PCDHA4, WDPCP, ZNF445, NPFFR1, TMEM212, GEMIN6, CYSLTR1, AP4S1,
TLCD2, HERC2P8, SHISA9, HERC2P5, ZNF26, ZNF713, ZNF850, HCAR1, TCF23, KIR3DX1, ASB3, GTF2IRD2, TRIM73, ZNF774, PKD1L2, PGBD4, ADAMTSL3, ACBD7, METTL21A, OLA1P3, RPAP2, ACOT11, PCDHB1, HTN1, CFAP69,
KPNA5, MGAT4C, NMNAT1, INTU, RILPL1, ZNF554, LRRC57, CNKSR3, FAM228B, C5AR2, ZNF382, ZNF431, TMEM192, ODF2L, FRK, AGO3, OR7D2, ZNF70, TCEANC2, CNR2, MORN3, ZNF674, BCAS4, MIPOL1, CCDC125,
ABCC9, SLC9A4, ASPA, ZNF8, GABPB2, SPATA6L, SCAND2P, ZNF383, ZKSCAN3, HELB, TMEM266, AP1M1, XPNPEP3, CLN5, ZNF562, XKR9, ASTN2, OPHN1, SUZ12P1, TBC1D8B, FSIP2, PEX26, SH2D3A, KIAA1328, ZNF37BP,
DMAC2L, NEDD4, ZNF320, OPA3, RBM22P2, SLC25A16, MTO1, ZNF665, TOGARAM2, PDZD7, EFCAB12, TCAF2, USP8, ZNF716, MYLK3, SCLY, PDE4C, PSPN, C2CD3, MOGAT3, ZNF785, FAM227A, SPIRE2, CATSPERG, PPP5D1P,
P2RX5-TAX1BP3, INO80C, CFAP54, POLR2J3, SLC27A5, RNFT2, MRPS17P1, PDE11A, SULT1B1, NUGGC, ZNF829, KIF6, GALR1, U2AF2, ZBTB25, SLC14A2, ALG14, TTC7B, SFT2D2, HINFP, CACNA1A, PCDHGA6, KCNV1, GK5, CCNB3P1,
ATP1A4, PDCD6IPP2, STPG1, ATP9B, ABCA9, TMEM182, GANAB, MPLKIP, TFAP4, CYB5R5, USHBP1, ISY1-RAB43, CA5B, CFAP92, HYKK, RASEF, ADAM32, APH1A, CCDC30, SZRD1, ZNF557, IZUMO2, GRAMD4P3, FBXO48, ZNF519,
CLN3, CEP43, FGF13, F2RL3, WFDC1, SFXN2, PXMP4, PCBD2, SLC35A3, RPP14, GSTO2, NXNL2, LINC02210, SLC25A45, GTF2IP7, ZSCAN30, POU5F2, TIGD1, SPRYD4, LHFPL5, SHOX, SPINK9, CCDC169, ADAMTS4, L2HGDH,
TSPAN10, TMEM105, OPRD1, ZDHHC15, RDH13, KCNG4, RASGRP3, SLC26A8, OR7E94P, PCSK7, NDUFV3, GPR137C, KCTD19, ZNF587, ZNF843, GNRHR2, ZNF471, KCNB1, RAB35, AFMID, DAND5, PRR19, FOXL2NB, LRRC74B, ATXN7L3,
STMND1, NUCB1, METTL2B, ZNF37A, UPF1, LDHAL6CP, ADGRD2, FBXL20, ZNF527, PAAF1, DNAL1, DAPK2, TMEM45A, ORC6, GDPGP1, LRRC59, GPR82, DLEU1, NEK5, TRMT9B, WDR1, REXO1L1P, AKR1B15, MOGS, PLEKHD1,
PCDHA9, EXOSC6, LYRM7, RAD51D, ZNF264, BLOC1S6, KLHL33, TMEM213, TRAF7, SDF4, MAS1, CYP27C1, GLB1L3, PTGR2, CHRNA7, SEC61A1, PLA2G4C, KCNE4, SLC36A2, ZNF844, SLFN12L, ZNF670-ZNF695, MARVELD3, NFE2L1, RAB1B,
MANSC1, EFCAB11, TAF8, GADL1, DISP2, MORC4, NOS1, RHBG, TPH2, CCDC90B, ZNF333, CEACAM22P, SPC25, TCTN1, ATXN3, CSPG4P12, YIPF4, CDKL5, ATP10B, HDGF, ZNF490, FBXO15, ZNF814, PRPF19, TRIM41
